# G1 to G0 transition involved in cell differentiation

Organism: Sus scrofa
Source: Gene Ontology annotations
Aspect: biological process
Evidence codes: IEA electronic annotation

A cell cycle arrest process that results in arrest during G1 phase, whereupon the cell enters G0 phase, in the context of cell differentiation.

Genes annotated directly (1):
- ZNF503 (zinc finger protein 503): involved in, IEA

Identifier: GO:0070315
Synonyms: G1/G0 transition involved in cell differentiation
Parent terms: is a G1 to G0 transition; part of cell differentiation
